positive regulation of hepatocyte growth factor receptor signaling pathway
Canis lupus familiaris, Gene Ontology annotations

Any process that activates or increases the frequency, rate or extent of hepatocyte growth factor receptor signaling pathway.

Identifier: GO:1902204
Synonyms: activation of HGF receptor signaling pathway; activation of HGF receptor signalling pathway; positive regulation of HGF receptor signaling pathway; positive regulation of HGF receptor signalling pathway; up regulation of hepatocyte growth factor receptor signaling pathway; up regulation of HGF receptor signaling pathway
Parent terms: is a positive regulation of signal transduction; is a regulation of hepatocyte growth factor receptor signaling pathway
Regulates: positively regulates hepatocyte growth factor receptor signaling pathway
Aspect: biological process
Evidence codes: IBA biological aspect of ancestor; IEA electronic annotation

Genes annotated directly (1):
- ESM1 (endothelial cell specific molecule 1): involved in, IBA; IEA
